Organism: Xenopus laevis
Source: Gene Ontology annotations
Aspect: molecular function
Evidence codes: IEA electronic annotation

Genes annotated directly (2):
- emg1.L: enables, IEA
- emg1.S: enables, IEA

GO term: rRNA (pseudouridine) methyltransferase activity
Catalysis of the transfer of a methyl group from S-adenosyl-L-methionine to a pseudouridine residue in an rRNA molecule.
Identifier: GO:0070037
Parent terms: is a rRNA methyltransferase activity
